# Metachromatic Leukodystrophy (MLD)

Organism: Rattus norvegicus
Source: SMPDB, Enrichment Map gene sets
Note: members projected from human orthologs

Genes (21):
Acer1 Acer3 Arsa B4galt6 Cerk Degs2 Enpp7 Galc Gla Glb1 Kdsr Neu3 Plpp1 Sgms1 Sgpl1 Sgpp2 Sphk2 Sptlc1 Sptlc2 Ugcg Ugt8

Identifier: SMP0000347
